# achromatopsia 3

Organism: Mus musculus
Source: Alliance of Genome Resources disease annotations
Evidence codes: IEA electronic annotation; TAS traceable author statement

An achromatopsia that has material basis in homozygous or compound heterozygous mutation in the CNGB3 gene on chromosome 8q2.

Associated genes (1):
- Cngb3 (cyclic nucleotide gated channel beta 3): implicated, TAS (Cngb3<tm1Dgen>) PMID:19767295; TAS (Cngb3<cpfl10>) PMID:30592498 | implicated via orthology, IEA based on CNGB3 (Hsa)

Identifier: DOID:0110008
Synonyms: ACHM1; ACHM 3; ACHM3; Achromatopsia (cone degeneration, hemeralopia); Achromatopsia with myopia; CNGB3-RELATED DISORDER
Parent terms: is a autosomal recessive disease; is a achromatopsia
